Organism: Homo sapiens
Source: Harmonizome dataset GlyGen Glycosylated Proteins
Set type: glycan
Association: protein-ligand (chemical) associations curated from protein association studies
Measurement: association by literature curation

Genes (18):
ACE2, COL12A1, COL6A2, HYOU1, IGF2R, IGHG1, IGHM, ITGA6, ITGAV, ITGB1, LAMP1, LAMP2, PLOD3, PSAP, PTGS2, PXDN, SSR1, VTN

Gene set: G25079LO
Link: https://glygen.org/glycan/G25079LO
